Gene list: Interactions Of Vpr With Host Cellular Proteins
Species: Homo sapiens
Database: Enrichr library Reactome Pathways 2024
Set type: genes taking part in a curated pathway
Resource: https://reactome.org/download-data

Genes (43):
NUP210 RAE1 NUP62 NUP93 BANF1 VIF SGTA NUP85 GAG NUP42 REV NUP188 KPNA1 SEH1L NUP37 POM121C SLC25A6 PSIP1 NDC1 SLC25A4 AAAS GAG-POL POM121 NUP54 NUP58
NUP88 NUP50 NUP205 NUP133 NUP98 NUP155 RANBP2 NUP153 NUP214 NUP35 SLC25A5 NUP43 TPR NUP107 NUP160 SEC13 VPR HMGA1
